Pathway: aryl hydrocarbon receptor signaling pathway
Species: Mus musculus
Database: Rat Genome Database Pathway Ontology annotations
Description: The aryl hydrocarbon receptor (AhR) is a transcription factor whose ligands include a variety of aromatic hydrocarbons and which regulates the expression of phase I and phase II drug- and xenobiotic-metabolizing enzymes. Phase I enzymes convert otherwise inactive hydrocarbons into active metabolites with potential carcinogenic effects, thus rendering AhR a player in tumor initiation.
Identifier: PW:0000370
Synonyms: AhR signaling pathway
Parent terms: is a cellular detoxification pathway; is a xenobiotic metabolic pathway; is a basic helix-loop-helix signaling pathway
Evidence codes: IDA direct assay; IMP mutant phenotype

Genes annotated directly (2):
- Ahr (aryl-hydrocarbon receptor): IMP PMID:10639156
- Arnt (aryl hydrocarbon receptor nuclear translocator): IDA PMID:1317062
